Pathway: DNA Replication
Organism: Rattus norvegicus
Source: Reactome, Enrichment Map gene sets
Note: members projected from human orthologs
Identifier: 10183679

Genes (134):
- Pold4 (DNA polymerase delta 4, accessory subunit)
- Mcm3 (minichromosome maintenance complex component 3)
- H2bc27 (H2B clustered histone 27)
- H2ac18 (H2A clustered histone 18)
- Pole4 (DNA polymerase epsilon 4, accessory subunit)
- Cdc26 (cell division cycle 26)
- Polrmt (RNA polymerase mitochondrial)
- Dbf4 (DBF4-CDC7 kinase regulatory subunit)
- Mcm4 (minichromosome maintenance complex component 4)
- Adrm1 (ADRM1 26S proteasome ubiquitin receptor)
- H2ac10 (H2A clustered histone 10)
- Gins2 (GINS complex subunit 2)
- Mcm8 (minichromosome maintenance 8 homologous recombination repair factor)
- Ube2e1 (ubiquitin-conjugating enzyme E2E 1)
- Hist1h2bc
- Cdc27 (cell division cycle 27)
- Rfc1 (replication factor C subunit 1)
- Rpa2 (replication protein A2)
- Ccna1 (cyclin A1)
- Psmc2 (proteasome 26S subunit, ATPase 2)
- Psmb3 (proteasome 20S subunit beta 3)
- Polg2 (DNA polymerase gamma 2, accessory subunit)
- H2az2 (H2A.Z variant histone 2)
- H4c1 (H4 clustered histone 1)
- Kpna6 (karyopherin subunit alpha 6)
- Ssbp1 (single stranded DNA binding protein 1)
- Ubb (ubiquitin B)
- Rfc3 (replication factor C subunit 3)
- Fen1 (flap structure-specific endonuclease 1)
- H2bc12 (H2B clustered histone 12)
- ENSRNOG00000062927
- Ubbl1 (ubiquitin B like 1)
- H3f3b (H3.3 histone B)
- Hist1h2bo (histone cluster 1 H2B family member O)
- Psmb6 (proteasome 20S subunit beta 6)
- Rfc2 (replication factor C subunit 2)
- Psma5 (proteasome 20S subunit alpha 5)
- Cdc16 (cell division cycle 16)
- Psmc4 (proteasome 26S subunit, ATPase 4)
- Psmd8 (proteasome 26S subunit, non-ATPase 8)
- Ccne1 (cyclin E1)
- Orc1 (origin recognition complex, subunit 1)
- Psmd11 (proteasome 26S subunit, non-ATPase 11)
- Anapc1 (anaphase promoting complex subunit 1)
- H2aj (H2A.J histone)
- Orc3 (origin recognition complex, subunit 3)
- H2bc1 (H2B clustered histone 1)
- Psmd14 (proteasome 26S subunit, non-ATPase 14)
- Psmd2 (proteasome 26S subunit ubiquitin receptor, non-ATPase 2)
- Cdc7 (cell division cycle 7)
- Psmc1 (proteasome 26S subunit, ATPase 1)
- Pcna (proliferating cell nuclear antigen)
- Orc6 (origin recognition complex, subunit 6)
- Psmd3 (proteasome 26S subunit, non-ATPase 3)
- Pold3 (DNA polymerase delta 3, accessory subunit)
- Psmb5 (proteasome 20S subunit beta 5)
- Pole (DNA polymerase epsilon, catalytic subunit)
- Mcm10 (minichromosome maintenance 10 replication initiation factor)
- Gins3 (GINS complex subunit 3)
- Mcm2 (minichromosome maintenance complex component 2)
- Psmd6 (proteasome 26S subunit, non-ATPase 6)
- Prim1 (DNA primase subunit 1)
- Pold1 (DNA polymerase delta 1, catalytic subunit)
- Orc2 (origin recognition complex, subunit 2)
- Polg (DNA polymerase gamma, catalytic subunit)
- Psmd12 (proteasome 26S subunit, non-ATPase 12)
- Ube2d1 (ubiquitin-conjugating enzyme E2D 1)
- H2ab2 (H2A.B variant histone 2)
- Anapc4 (anaphase promoting complex subunit 4)
- Psmd7 (proteasome 26S subunit, non-ATPase 7)
- Psmd1 (proteasome 26S subunit, non-ATPase 1)
- Psma1 (proteasome 20S subunit alpha 1)
- Orc4 (origin recognition complex, subunit 4)
- Lig1 (DNA ligase 1)
- Gmnn (geminin, DNA replication inhibitor)
- Anapc16 (anaphase promoting complex subunit 16)
- Rbx1 (ring-box 1)
- Anapc10 (anaphase promoting complex subunit 10)
- Ccne2 (cyclin E2)
- Psmd13 (proteasome 26S subunit, non-ATPase 13)
- Rfc4 (replication factor C subunit 4)
- Psmc5 (proteasome 26S subunit, ATPase 5)
- Rpa3 (replication protein A3)
- Prim2 (DNA primase subunit 2)
- H3c15 (H3 clustered histone 15)
- Psmb1 (proteasome 20S subunit beta 1)
- Mcm7 (minichromosome maintenance complex component 7)
- Psma3 (proteasome 20S subunit alpha 3)
- Gins4 (GINS complex subunit 4)
- Fzr1 (fizzy and cell division cycle 20 related 1)
- Pole3 (DNA polymerase epsilon 3, accessory subunit)
- Psma6 (proteasome 20S subunit alpha 6)
- Twnk (twinkle mtDNA helicase)
- Ube2s (ubiquitin-conjugating enzyme E2S)
- Ube2c (ubiquitin-conjugating enzyme E2C)
- Cul1 (cullin 1)
- Orc5 (origin recognition complex, subunit 5)
- Skp2 (S-phase kinase associated protein 2)
- Anapc7 (anaphase promoting complex subunit 7)
- Kpna1 (karyopherin subunit alpha 1)
- Pola1 (DNA polymerase alpha 1, catalytic subunit)
- Pole2 (DNA polymerase epsilon 2, accessory subunit)
- Rfc5 (replication factor C subunit 5)
- Psmc6 (proteasome 26S subunit, ATPase 6)
- Psmc3 (proteasome 26S subunit, ATPase 3)
- Cdc6 (cell division cycle 6)
- ENSRNOG00000066901
- Psma7 (proteasome 20S subunit alpha 7)
- Skp1 (S-phase kinase-associated protein 1)
- H2ac4 (H2A clustered histone 4)
- Cdk2 (cyclin dependent kinase 2)
- Rpa1 (replication protein A1)
- Anapc5 (anaphase-promoting complex subunit 5)
- Psma2 (proteasome 20S subunit alpha 2)
- Pola2 (DNA polymerase alpha 2, accessory subunit)
- Psmb2 (proteasome 20S subunit beta 2)
- Dna2 (DNA replication helicase/nuclease 2)
- Anapc2 (anaphase promoting complex subunit 2)
- Anapc15 (anaphase promoting complex subunit 15)
- Hist1h2bq (histone cluster 1 H2B family member Q)
- Cdt1 (chromatin licensing and DNA replication factor 1)
- Ubc (ubiquitin C)
- Kpnb1 (karyopherin subunit beta 1)
- Ccna2 (cyclin A2)
- Mcm5 (minichromosome maintenance complex component 5)
- Psma4 (proteasome 20S subunit alpha 4)
- Gins1 (GINS complex subunit 1)
- Rps27a (ribosomal protein S27a)
- Psmb6l1 (proteasome 20S subunit beta 6 like 1)
- Cdc23 (cell division cycle 23)
- Pold2 (DNA polymerase delta 2, accessory subunit)
- H2ax (H2A.X variant histone)
- Psmb7 (proteasome 20S subunit beta 7)
- Psmb4 (proteasome 20S subunit beta 4)
